Organism: Caenorhabditis elegans
Source: Gene Ontology annotations
Aspect: cellular component
Evidence codes: IBA biological aspect of ancestor; IDA direct assay; IEA electronic annotation

Genes annotated directly (7):
- ama-1 (DNA-directed RNA polymerase II subunit RPB1): part of, IDA PMID:29042483
- hsf-1 (Heat shock transcription factor hsf-1): part of, IDA (existence overlaps olfactory learning; existence overlaps defense response to Gram-negative bacterium) PMID:29042483
- morc-1 (ATPase morc-1): located in, IDA PMID:31442422; IEA
- pqbp-1.1 (WW domain-containing protein): is active in, IBA | located in, IDA PMID:19119319
- rsr-2 (SRRM2 protein homolog rsr-2): located in, IEA
- sop-2 (Polycomb protein sop-2;SAM domain-containing protein): located in, IDA PMID:12791274; IDA PMID:15107848; IDA PMID:16501168
- sor-1 (Sop-2-related protein 1): located in, IDA PMID:16501168

Genes annotated directly: is active in, IBA (4):
- K07A1.15 (Sm domain-containing protein)
- srrt-1 (Serrate RNA effector molecule homolog)
- rmh-1 (RecQ-mediated genome instability protein 1 homolog)
- rmh-2 (RecQ-mediated genome instability protein 1)

Further genes annotated to more specific terms (47):
casc-3 ccar-1 cdc-5L cpf-2 exc-7 F21D5.7 fib-1 frg-1 gcna-1 K04F10.7 let-756 let-858 lsy-2 nrde-2 parn-2 pfs-2 psme-4 rbd-1 rnp-1 rnp-4 rsp-2 rsp-3 rsp-4 rsp-5 rsp-6
rsy-1 sel-13 smo-1 sox-4 spop-1 sup-12 sut-2 sut-6 syd-9 sydn-1 T28B8.3 T28B8.4 tcab-1 tdpt-1 tdrd-3 tgs-1 uaf-1 unc-75 vab-23 vrk-1 W03F9.1 Y57G11A.5

GO term: nuclear body
Membraneless organelle present in the nucleoplasm and usually visible by confocal microscopy.
Identifier: GO:0016604
Parent terms: is a intracellular membraneless organelle; part of nucleoplasm
Child terms with annotated genes: PML body (3); nuclear ribonucleoprotein granule (48)
